Organism: Homo sapiens
Source: GenCC gene-disease validity submissions

Genes (5):
- COA6 (cytochrome c oxidase assembly factor 6): supportive (autosomal recessive, Orphanet) PMID:24549041 PMID:25339201
- SCO1 (synthesis of cytochrome C oxidase 1): supportive (autosomal recessive, Orphanet) PMID:11013136 PMID:19295170
- COA5 (cytochrome c oxidase assembly factor 5): supportive (autosomal recessive, Orphanet) PMID:21457908
- COX15 (cytochrome c oxidase assembly factor COX15): supportive (autosomal recessive, Orphanet) PMID:2175025 PMID:21412973
- SCO2 (synthesis of cytochrome C oxidase 2): supportive (autosomal recessive, Orphanet) PMID:10545952

Disease: fatal infantile encephalocardiomyopathy
Identifier: MONDO:0015487
